Organism: Homo sapiens
Source: Human Phenotype Ontology gene annotations

Genes with this phenotype in their diseases (4):
- NCAPG2 (non-SMC condensin II complex subunit G2): Khan-Khan-Katsanis syndrome (OMIM:618460, 1/2)
- EP300 (EP300 lysine acetyltransferase): Rubinstein-Taybi syndrome due to EP300 haploinsufficiency (ORPHA:353284, occasional)
- GJB2 (gap junction protein beta 2): autosomal dominant keratitis-ichthyosis-hearing loss syndrome (OMIM:148210)
- CREBBP (CREB binding lysine acetyltransferase): Rubinstein-Taybi syndrome due to CREBBP mutations (ORPHA:353277, occasional)

Phenotype: Trichiasis
Inversion and rubbing of the eyelashes against the globe of the eye.
Identifier: HP:0001128
Synonyms: Ingrown eyelashes; Introversion of eyelashes; Trichiasis of eyelid eyelashes
Parent terms: is a Abnormal eyelash morphology
